Epidermolysis Bullosa Acquisita
Homo sapiens, DisGeNET, all sources

UMLS: C0079293
Class: Disease or Syndrome

Score below 0.1, mostly text-mined (32):
- COL7A1 (collagen type VII alpha 1 chain)
- HSP90AA1 (heat shock protein 90 alpha family class A member 1)
- C5AR1 (complement C5a receptor 1)
- SERPINH1 (serpin family H member 1)
- MS4A1 (membrane spanning 4-domains A1)
- FLII (FLII actin remodeling protein)
- FN1 (fibronectin 1)
- HLA-DRB1 (major histocompatibility complex, class II, DR beta 1)
- HSPA4 (heat shock protein family A (Hsp70) member 4)
- IL1RN (interleukin 1 receptor antagonist)
- IL6 (interleukin 6)
- ITGAM (integrin subunit alpha M)
- MATN1 (matrilin 1)
- MMP1 (matrix metallopeptidase 1)
- MMP13 (matrix metallopeptidase 13)
- MMP14 (matrix metallopeptidase 14)
- PIK3CA (phosphatidylinositol-4,5-bisphosphate 3-kinase catalytic subunit alpha)
- PIK3CB (phosphatidylinositol-4,5-bisphosphate 3-kinase catalytic subunit beta)
- PIK3CD (phosphatidylinositol-4,5-bisphosphate 3-kinase catalytic subunit delta)
- PIK3CG (phosphatidylinositol-4,5-bisphosphate 3-kinase catalytic subunit gamma)
- S100A8 (S100 calcium binding protein A8)
- S100A9 (S100 calcium binding protein A9)
- SELL (selectin L)
- ABCC8 (ATP binding cassette subfamily C member 8)
- SYK (spleen associated tyrosine kinase)
- TGFB1 (transforming growth factor beta 1)
- TIMP1 (TIMP metallopeptidase inhibitor 1)
- TIMP3 (TIMP metallopeptidase inhibitor 3)
- TNF (tumor necrosis factor)
- KRT20 (keratin 20)
- CARD9 (caspase recruitment domain family member 9)
- ABCC11 (ATP binding cassette subfamily C member 11)
